Organism: Homo sapiens
Source: miEAA, miRTarBase mature

microRNAs (1):
hsa-miR-335-5p

microRNA set: KIF13B
